Kidney-L3-Plasma
Homo sapiens, Enrichr library Azimuth 2023

Set type: marker genes of a cell type
Resource: https://azimuth.hubmapconsortium.org/

Genes (9):
MEI1 IFNG-AS1 IGHG1 TENT5C IGHGP POU2AF1 IGHA1 IGHG3 IGKC
